Organism: Drosophila melanogaster
Source: Alliance of Genome Resources curated wild-type expression

Genes expressed here (1):
- iav (inactive): (adult stage, in situ reporter) PMID:32142695; (adult stage, in situ reporter) PMID:35416769

Further genes annotated to more specific terms (33):
- Atpalpha (Na pump alpha subunit)
- Calx (Na/Ca-exchange protein)
- CG9313 (uncharacterized protein)
- ChAT (Choline acetyltransferase)
- Dhc93AB (Dynein heavy chain at 93AB)
- Dnaaf4 (Dynein axonemal assembly factor 4)
- Dnaaf6 (Dynein axonemal assembly factor 6)
- Dnah3 (dynein, axonemal, heavy chain 3)
- Dnai2 (dynein, axonemal, intermediate chain 2)
- Eaat2 (Excitatory amino acid transporter 2)
- fru (fruitless)
- Gr28b (Gustatory receptor 28b)
- hmw (hemingway)
- Ir25a (Ionotropic receptor 25a)
- Klp68D (Kinesin-like protein at 68D)
- nan (nanchung)
- nocte (no circadian temperature entrainment)
- nompC (no mechanoreceptor potential C)
- Oseg5 (Outer segment 5)
- pain (painless)
- ph-p (polyhomeotic proximal)
- Piezo (piezo)
- rempA (reduced mechanoreceptor potential A)
- Root (Rootletin)
- sosie (sosie)
- tilB (touch insensitive larva B)
- tous (testes of unusual size)
- Trpgamma (Transient receptor potential cation channel gamma)
- Ubr3 (Ubr3 ubiquitin ligase)
- Ugt36D1 (UDP-glycosyltransferase family 36 member D1)
- unc-4 (unc-4)
- yuri (yuri gagarin)
- Zmynd10 (Zinc finger MYND-type containing 10)

Structure: adult chordotonal neuron
Any adult neuron (FBbt:00047095) that has sensory dendrite in some chordotonal organ (FBbt:00005215).
Identifier: FBbt:00058257
Synonyms: adult scolopidial neuron
Parent terms: is a chordotonal neuron; is a adult mechanosensory neuron; is a adult PNS neuron
Child terms with annotated genes: mechanosensory neuron of leg chordotonal organ (9); Johnston organ neuron (29)
